outflow tract morphogenesis
Bos taurus, Gene Ontology annotations

The process in which the anatomical structures of the outflow tract are generated and organized. The outflow tract is the portion of the heart through which blood flows into the arteries.

Identifier: GO:0003151
Parent terms: is a anatomical structure morphogenesis; part of heart morphogenesis
Child terms with annotated genes: outflow tract septum morphogenesis (11); cardiac neural crest cell development involved in outflow tract morphogenesis (4)
Aspect: biological process
Evidence codes: IEA electronic annotation; ISS sequence or structural similarity

Genes annotated directly (1):
- MEF2C (myocyte enhancer factor 2C): involved in, ISS

Genes annotated directly: involved in, IEA (22):
BMP4, BMPR2, DVL1, DVL2, ELN, FOXH1, GJA5, HAND2, HEYL, ILK, NIPBL, NOG, NOTCH1, NPY1R, PLXND1, PRICKLE1, RYR1, SEMA3C, SOX17, TBX2, TBX20, ZFPM2

Further genes annotated to more specific terms (8):
- EDNRA (endothelin receptor type A)
- NRP2 (neuropilin 2)
- ENG (endoglin)
- LRP2 (LDL receptor related protein 2)
- EDN1 (endothelin 1)
- JAG1 (jagged canonical Notch ligand 1)
- ROBO2 (roundabout guidance receptor 2)
- GATA6 (GATA binding protein 6)
